Dach1 (dachshund family transcription factor 1)
Mus musculus, TFLink, small-scale evidence

Targets (7):
- Lin28a (lin-28 homolog A): inferred by curator [TRRUST]; PMID 20937839, 29087512
- Klf4 (Kruppel-like transcription factor 4 (gut)): inferred by curator [TRRUST]; PMID 20937839, 29087512
- Ccnd1 (cyclin D1): inferred by curator [TRRUST]; PMID 29087512, 25322986
- Sox2 (SRY (sex determining region Y)-box 2): inferred by curator [TRRUST]; PMID 20937839, 29087512
- Nanog (Nanog homeobox): inferred by curator [TRRUST]; PMID 20937839, 29087512
- Cdkn1b (cyclin dependent kinase inhibitor 1B): inferred by curator [TRRUST]; PMID 29087512, 20869363
- Cxcl15 (C-X-C motif chemokine ligand 15): inferred by curator [TRRUST]; PMID 29087512, 18467491
